# mammillary axonal complex development

Organism: Rattus norvegicus
Source: Gene Ontology annotations
Aspect: biological process
Evidence codes: ISO sequence orthology

The progression of the mammillary axonal complex over time, from its formation to the mature structure. The mammillary axonal complex is formed by the axons from the lateral, medial mammillary and the dorsal premammillary nuclei which share a branching pattern. Every neuron gives off one axonal stem that bifurcates into 2 branches. One of the branches is directed dorsally to the thalamus and another caudally to the midbrain.

Genes annotated directly (1):
- Zeb2 (zinc finger E-box binding homeobox 2): acts upstream of or within, ISO

Further genes annotated to more specific terms (1):
Foxb1

Identifier: GO:0061373
Parent terms: is a animal gross anatomical part developmental process; part of mammillary body development
Child terms with annotated genes: mammillothalamic axonal tract development (1)
